Organism: Schizosaccharomyces pombe
Source: PomBase single-locus phenotype annotations

Genes whose perturbation gives this phenotype (1):
- nhe1 (plasma membrane/prospore membrane sodium ion/proton antiporter Nhe1/Sod2): nhe1-T144S (amino_acid_mutation, Not assayed or wild type, Substance quantification) PMID:23836910

Phenotype: abnormal sodium export
A cellular process phenotype observed in the vegetative growth phase of the life cycle in which the export of sodium ions out of a cell is abnormal.
Identifier: FYPO:0001721
Synonyms: abnormal cellular sodium export; abnormal sodium export during vegetative growth; abnormal sodium export from cell; abnormal sodium ion export
Parent terms: is a transport phenotype during vegetative growth; is a abnormal cellular process during vegetative growth; is a abnormal transport
Child terms with annotated genes: decreased sodium export (1); increased sodium export (1); abolished sodium export (1)
